Organism: Homo sapiens
Source: miEAA, GO Annotations indirect mature

microRNAs (17):
- hsa-let-7b-5p
- hsa-miR-1-3p
- hsa-miR-188-5p
- hsa-miR-195-3p
- hsa-miR-200c-3p
- hsa-miR-214-3p
- hsa-miR-30c-5p
- hsa-miR-30e-5p
- hsa-miR-324-5p
- hsa-miR-361-3p
- hsa-miR-4426
- hsa-miR-4647
- hsa-miR-4662b
- hsa-miR-4707-3p
- hsa-miR-652-3p
- hsa-miR-6789-3p
- hsa-miR-7108-3p

microRNA set: positive regulation of SUMO transferase activity (GO:1903755)
